TG(18:1(11Z)/22:6(4Z,7Z,10Z,13Z,16Z,19Z)/20:4(5Z,8Z,11Z,14Z))
Homo sapiens, Harmonizome dataset HMDB Metabolites of Enzymes

Link: http://www.hmdb.ca/metabolites/HMDB49670
Set type: metabolite
Association: protein-metabolite associations by manual literature curation
Measurement: association by literature curation

Genes (34):
- APOA4 (apolipoprotein A4)
- PLB1 (phospholipase B1)
- APOA5 (apolipoprotein A5)
- LIPE (lipase E, hormone sensitive type)
- PNLIPRP1 (pancreatic lipase related protein 1)
- LPL (lipoprotein lipase)
- MOGAT2 (monoacylglycerol O-acyltransferase 2)
- MTTP (microsomal triglyceride transfer protein)
- CPT1B (carnitine palmitoyltransferase 1B)
- CEL (carboxyl ester lipase)
- APOA1 (apolipoprotein A1)
- DGAT1 (diacylglycerol O-acyltransferase 1)
- LIPA (lipase A, lysosomal acid type)
- LIPC (lipase C, hepatic type)
- APOB (apolipoprotein B)
- LIPF (lipase F, gastric type)
- LIPG (lipase G, endothelial type)
- CPT1A (carnitine palmitoyltransferase 1A)
- MOGAT1 (monoacylglycerol O-acyltransferase 1)
- CETP (cholesteryl ester transfer protein)
- CPT2 (carnitine palmitoyltransferase 2)
- APOE (apolipoprotein E)
- MGLL (monoglyceride lipase)
- CES1 (carboxylesterase 1)
- PNPLA4 (patatin like domain 4, phospholipase and triacylglycerol lipase)
- PNLIPRP2 (pancreatic lipase related protein 2 (gene/pseudogene))
- DGAT2 (diacylglycerol O-acyltransferase 2)
- P4HB (prolyl 4-hydroxylase subunit beta)
- CD36 (CD36 molecule (CD36 blood group))
- APOC3 (apolipoprotein C3)
- SLC27A1 (solute carrier family 27 member 1)
- PNPLA3 (patatin like domain 3, 1-acylglycerol-3-phosphate O-acyltransferase)
- MOGAT3 (monoacylglycerol O-acyltransferase 3)
- PNLIP (pancreatic lipase)
